Relations of Homo sapiens NUDT9P1 in curated interaction databases, through Pathway Commons

NUDT9P1 interacts with SAA4 (BioGRID) [PMID 16189514]; SKP1 (BioGRID) [PMID 25416956].